Pleomorphic Carcinoma
Homo sapiens, Harmonizome dataset DisGeNET Gene-Disease Associations

A carcinoma that is consisting of spindle or giant cells (or both) combined with squamous cell carcinoma, adenocarcinoma, or large-cell carcinoma. (Human Disease Ontology, DOID_5662)

Link: https://www.disgenet.org/browser/0/1/0/C0334233
Set type: disease
Association: gene-disease associations curated from genetic association studies
Measurement: genetic association by data aggregation from genome-wide association and other genetic association studies

Genes (16):
SLC7A5, ADRB2, KRAS, KIT, LAT, HRAS, CD274, KRT19, HIF1A, SLC3A2, ALK, TP53, CYP1A1, ZEB1, PDGFRA, EGFR
